Organism: Homo sapiens
Source: Harmonizome dataset DisGeNET Gene-Disease Associations
Set type: disease
Association: gene-disease associations curated from genetic association studies
Measurement: genetic association by data aggregation from genome-wide association and other genetic association studies

Genes (46):
- AKT1 (AKT serine/threonine kinase 1)
- AKT2 (AKT serine/threonine kinase 2)
- ANGPT1 (angiopoietin 1)
- ANGPT2 (angiopoietin 2)
- APOB (apolipoprotein B)
- BLNK (B cell linker)
- BRCA2 (BRCA2 DNA repair associated)
- CARMIL2 (capping protein regulator and myosin 1 linker 2)
- CD274 (CD274 molecule)
- CD79A (CD79a molecule)
- CD79B (CD79b molecule)
- CDK9 (cyclin dependent kinase 9)
- CDKN1A (cyclin dependent kinase inhibitor 1A)
- CDKN2A (cyclin dependent kinase inhibitor 2A)
- CIB1 (calcium and integrin binding 1)
- CXCR4 (C-X-C motif chemokine receptor 4)
- DCLRE1C (DNA cross-link repair 1C)
- DOCK8 (dedicator of cytokinesis 8)
- ECM1 (extracellular matrix protein 1)
- FCN3 (ficolin 3)
- HLA-DRB1 (major histocompatibility complex, class II, DR beta 1)
- IFNG (interferon gamma)
- IGLL1 (immunoglobulin lambda like polypeptide 1)
- IKBKG (inhibitor of nuclear factor kappa B kinase regulatory subunit gamma)
- IL1A (interleukin 1 alpha)
- IL33 (interleukin 33)
- IL7 (interleukin 7)
- KRT1 (keratin 1)
- KRT16 (keratin 16)
- KRT9 (keratin 9)
- LRRC8A (leucine rich repeat containing 8 VRAC subunit A)
- MCM2 (minichromosome maintenance complex component 2)
- MCM7 (minichromosome maintenance complex component 7)
- MYC (MYC proto-oncogene, bHLH transcription factor)
- NOTCH4 (notch receptor 4)
- PCNA (proliferating cell nuclear antigen)
- PIK3CA (phosphatidylinositol-4,5-bisphosphate 3-kinase catalytic subunit alpha)
- PIK3R1 (phosphoinositide-3-kinase regulatory subunit 1)
- PKHD1 (PKHD1 ciliary IPT domain containing fibrocystin/polyductin)
- RBM45 (RNA binding motif protein 45)
- STK4 (serine/threonine kinase 4)
- TCF3 (transcription factor 3)
- TEK (TEK receptor tyrosine kinase)
- TMC6 (transmembrane channel like 6)
- TMC8 (transmembrane channel like 8)
- TP53 (tumor protein p53)

Gene list: Common Wart
A viral infectious disease that results_in infection located_in skin, has_material_basis_in human papillomavirus (types 2 and 4). This infection has_symptom raised wart with roughened surface, most common on hands, but can grow anywhere on the body. (Human Disease Ontology, DOID_11165)
Link: https://www.disgenet.org/browser/0/1/0/C0043037
